Alitretinoin
Homo sapiens, DSigDB

Evidence: PubChem bioassay activity

Targets (18):
- EHMT2 (euchromatic histone lysine methyltransferase 2): Potency 22.3872 uM
- ESR1 (estrogen receptor 1): ER Potency (uM) 0.17903 uM; Potency 0.2434 uM
- NR1H2 (nuclear receptor subfamily 1 group H member 2)
- NR1I3 (nuclear receptor subfamily 1 group I member 3)
- NR2C2 (nuclear receptor subfamily 2 group C member 2)
- NR2F6 (nuclear receptor subfamily 2 group F member 6)
- NR3C1 (nuclear receptor subfamily 3 group C member 1)
- NR4A3 (nuclear receptor subfamily 4 group A member 3)
- NR5A1 (nuclear receptor subfamily 5 group A member 1)
- NR6A1 (nuclear receptor subfamily 6 group A member 1)
- PPARG (peroxisome proliferator activated receptor gamma): Ratio Potency (uM) 3.21043 uM
- RARA (retinoic acid receptor alpha)
- RARB (retinoic acid receptor beta)
- RARG (retinoic acid receptor gamma)
- RXRA (retinoid X receptor alpha)
- RXRG (retinoid X receptor gamma)
- TDP1 (tyrosyl-DNA phosphodiesterase 1): Potency 25.929 uM
- VDR (vitamin D receptor): Potency 44.6684 uM; Potency 56.2341 uM
